Organism: Mus musculus
Source: miEAA, NPInter mature

microRNAs (2):
mmu-miR-379-3p, mmu-miR-411-3p

microRNA set: Proser2
